urethral obstruction
Mus musculus, Alliance of Genome Resources disease annotations

Partial or complete blockage in any part of the URETHRA that can lead to difficulty or inability to empty the URINARY BLADDER. It is characterized by an enlarged, often damaged, bladder with frequent urges to void.

Identifier: DOID:12577
Synonyms: obstruction of urethra; urethral obstructions
Parent terms: is a urinary tract obstruction; is a urethral disease
Child terms with annotated genes: bladder neck obstruction (12)
Evidence codes: IEA electronic annotation

Associated genes (8):
- Bnc2 (basonuclin zinc finger protein 2): implicated via orthology, IEA based on BNC2 (Hsa)
- Cyp19a1 (cytochrome P450, family 19, subfamily a, polypeptide 1): implicated via orthology, IEA based on CYP19A1 (Hsa)
- Gja1 (gap junction protein, alpha 1): marker via orthology, IEA based on Gja1 (Rno)
- Gjb2 (gap junction protein, beta 2): marker via orthology, IEA based on Gjb2 (Rno)
- Mapk1 (mitogen-activated protein kinase 1): marker via orthology, IEA based on Mapk1 (Rno)
- Nos1 (nitric oxide synthase 1, neuronal): marker via orthology, IEA based on Nos1 (Rno)
- Ptger2 (prostaglandin E receptor 2 (subtype EP2)): implicated via orthology, IEA based on Ptger2 (Rno)
- Tgfb1 (transforming growth factor, beta 1): marker via orthology, IEA based on Tgfb1 (Rno)

Further genes annotated to more specific terms (11):
- Mmp7 (matrix metallopeptidase 7)
- Optn (optineurin)
- Sod2 (superoxide dismutase 2, mitochondrial)
- Nos3 (nitric oxide synthase 3, endothelial cell)
- Eln (elastin)
- Col1a1 (collagen, type I, alpha 1)
- Hif1a (hypoxia inducible factor 1, alpha subunit)
- Htr2a (5-hydroxytryptamine (serotonin) receptor 2A)
- Col3a1 (collagen, type III, alpha 1)
- Adra1a (adrenergic receptor, alpha 1a)
- Ngf (nerve growth factor)
